# sptbn1

Organism: Homo sapiens
Source: Harmonizome dataset GeneRIF Biological Term Annotations
Set type: biological term
Association: gene-biological term associations from literature-supported statements describing functions of genes
Measurement: association by literature curation

spectrin, beta, non-erythrocytic 1. Spectrin is an actin crosslinking and molecular scaffold protein that links the plasma membrane to the actin cytoskeleton, and functions in the determination of cell shape, arrangement of transmembrane proteins, and organization of organelles. It is composed of two antiparallel dimers of alpha- and beta- subunits. This gene is one member of a family of beta-spectrin genes. The encoded protein contains an N-terminal actin-binding domain, and 17 spectrin repeats which are involved in dimer formation. Multiple transcript variants encoding different isoforms have been found for this gene. [provided by RefSeq, Jul 2008] (NCBI Entrez Gene Database, 6711)

Genes (8):
SNCA, SPTBN1, STAT3, SERPINA4, ATF3, CAPN2, SMAD3, ATF2
